# mir-30

Organism: Homo sapiens
Source: miEAA, miRBase Family precursor

microRNAs (6):
hsa-mir-30a, hsa-mir-30b, hsa-mir-30c-1, hsa-mir-30c-2, hsa-mir-30d, hsa-mir-30e
